# 16166251-table1

Organism: Homo sapiens
Source: Harmonizome dataset GeneSigDB Published Gene Signatures
Set type: PubMedID
Association: gene-PubMedID associations by PubMedID of publication reporting gene signature
Measurement: association by data aggregation

Genes (29):
F3, PTGS2, IL1A, EGR1, ZFP36, DUSP2, HGF, CXCL8, SOD2, MAFF, IL1B, EGR3, TIPARP, HOOK1, CXCL3, TNF, BIRC3, NR4A2, ARL4C, DUSP1, PEG10, GPR183, GADD45B, KCNJ2, RGS1,
TNFAIP3, CA1, JUN, PDE4A

Study: PMID:16166251
Link: http://genesigdb.org/genesigdb/signaturedetail.jsp?signatureId=16166251-table1
